# cellular response to platelet-derived growth factor stimulus

Organism: Homo sapiens
Source: Gene Ontology annotations
Aspect: biological process
Evidence codes: IDA direct assay; IEA electronic annotation; IMP mutant phenotype; ISS sequence or structural similarity

Any process that results in a change in state or activity of a cell (in terms of movement, secretion, enzyme production, gene expression, etc.) as a result of a platelet-derived growth factor stimulus.

Genes annotated directly (11):
- HDAC1 (histone deacetylase 1): involved in, ISS (occurs in smooth muscle cell of the pulmonary artery)
- HAS1 (hyaluronan synthase 1): involved in, IDA (occurs in skin fibroblast) PMID:17324121
- HYAL1 (hyaluronidase 1): involved in, IDA (occurs in skin fibroblast) PMID:17324121
- SYAP1 (synapse associated protein 1): involved in, IMP PMID:23300339
- CORO1B (coronin 1B): involved in, IMP (occurs in vascular associated smooth muscle cell) PMID:22619279
- MARS1 (methionyl-tRNA synthetase 1): involved in, IDA PMID:10791971
- MIR1298 (microRNA 1298): involved in, IMP (occurs in vascular associated smooth muscle cell) PMID:26025955
- MTSS2 (MTSS I-BAR domain containing 2): involved in, IDA PMID:20875796
- HAS2 (hyaluronan synthase 2): involved in, IDA (occurs in skin fibroblast) PMID:17324121
- MIR4632 (microRNA 4632): involved in, IDA (occurs in smooth muscle cell of the pulmonary artery) PMID:28701355
- PDGFB (platelet derived growth factor subunit B): involved in, IDA (has input PDGFB) PMID:9685360; ISS (occurs in smooth muscle cell of the pulmonary artery)

Genes annotated directly: involved in, IEA (14):
- CBL (Cbl proto-oncogene)
- CCNA2 (cyclin A2)
- CREB1 (cAMP responsive element binding protein 1)
- ERRFI1 (ERBB receptor feedback inhibitor 1)
- HSP90AA1 (heat shock protein 90 alpha family class A member 1)
- IQGAP1 (IQ motif containing GTPase activating protein 1)
- PDGFD (platelet derived growth factor D)
- PDGFRB (platelet derived growth factor receptor beta)
- PDGFRL (platelet derived growth factor receptor like)
- PTPN1 (protein tyrosine phosphatase non-receptor type 1)
- RDX (radixin)
- SMAD3 (SMAD family member 3)
- TGFB1 (transforming growth factor beta 1)
- TLR4 (toll like receptor 4)

Identifier: GO:0036120
Synonyms: cellular response to PDGF stimulus
Parent terms: is a response to platelet-derived growth factor; is a cellular response to growth factor stimulus
